response to water deprivation
Homo sapiens, Gene Ontology annotations

Any process that results in a change in state or activity of a cell or an organism (in terms of movement, secretion, enzyme production, gene expression, etc.) as a result of a water deprivation stimulus, prolonged deprivation of water.

Identifier: GO:0009414
Synonyms: response to dehydration; response to drought; response to thirst
Parent terms: is a response to stress; is a response to water
Child terms with annotated genes: cellular response to water deprivation (2)
Aspect: biological process
Evidence codes: IEA electronic annotation

Genes annotated directly (2):
- JUND (JunD proto-oncogene, AP-1 transcription factor subunit): involved in, IEA
- LRP11 (LDL receptor related protein 11): involved in, IEA

Further genes annotated to more specific terms (2):
AVPR1A SIPA1
